Relations of Homo sapiens NEURL2 in MSigDB transcription factor motif sets, through Pathway Commons

NEURL2 has its expression controlled by ELF1; ETS2; GTF3A; MAX; MEF2A; MEIS1; MYC; SPI1; SREBF1.